FUT11 (Homo sapiens): relations recorded in curated interaction databases

FUT11 interacts with ADAMTS4 (BioGRID) [PMID 33961781]; B3GNT3 (BioGRID) [PMID 33961781]; BAGE2 (BioGRID) [PMID 33961781]; C1QA (BioGRID) [PMID 33961781]; C1QTNF7 (BioGRID) [PMID 33961781]; C1QTNF8 (BioGRID) [PMID 33961781]; CEACAM8 (BioGRID) [PMID 33961781]; CFC1 (BioGRID) [PMID 33961781]; CHST14 (IntAct/BioGRID) [PMID 28514442, 33961781]; CLEC12B (BioGRID) [PMID 33961781]; CLEC2B (BioGRID) [PMID 33961781]; CPA6 (IntAct/BioGRID) [PMID 28514442, 33961781]; CRIPTO (BioGRID) [PMID 33961781]; CST11 (BioGRID) [PMID 33961781]; CTSG (BioGRID) [PMID 33961781]; DEFB109B (BioGRID) [PMID 33961781]; DEFB110 (BioGRID) [PMID 33961781]; DEFB125 (BioGRID) [PMID 33961781]; DEFB135 (BioGRID) [PMID 33961781]; DEFB136 (BioGRID) [PMID 33961781]; DNASE1L1 (BioGRID) [PMID 33961781]; DNASE2B (IntAct/BioGRID) [PMID 26186194, 28514442, 33961781]; DPEP2 (IntAct/BioGRID) [PMID 26186194, 28514442, 33961781]; EDN3 (BioGRID) [PMID 33961781]; ELSPBP1 (BioGRID) [PMID 33961781].
FUT11 interacts with EMID1 (BioGRID) [PMID 33961781]; EPHA7 (BioGRID) [PMID 33961781]; FCN3 (BioGRID) [PMID 33961781]; GGH (BioGRID) [PMID 33961781]; GPR45 (BioGRID) [PMID 33961781]; GTF2H2 (BioGRID) [PMID 35831314]; GTF2H2C (BioGRID) [PMID 35831314]; GTF2H2C_2 (BioGRID) [PMID 35831314]; IDS (BioGRID) [PMID 33961781]; IL25 (BioGRID) [PMID 33961781]; IL5RA (BioGRID) [PMID 33961781]; INSL5 (IntAct/BioGRID) [PMID 28514442, 33961781]; KLK15 (BioGRID) [PMID 33961781]; KLK3 (BioGRID) [PMID 33961781]; KLK5 (BioGRID) [PMID 33961781]; LGI1 (BioGRID) [PMID 33961781]; LIPH (IntAct/BioGRID) [PMID 26186194, 28514442, 33961781]; LY86 (BioGRID) [PMID 33961781]; LYPD4 (IntAct/BioGRID) [PMID 28514442, 33961781]; LYZL1 (BioGRID) [PMID 33961781]; MEOX2 (IntAct/BioGRID) [PMID 25416956]; MFAP4 (BioGRID) [PMID 33961781]; NAAA (IntAct/BioGRID) [PMID 26186194, 28514442, 33961781]; NCR3 (BioGRID) [PMID 33961781]; NMS (BioGRID) [PMID 33961781].
FUT11 interacts with NXPH3 (BioGRID) [PMID 33961781]; OLFM2 (IntAct/BioGRID) [PMID 28514442, 33961781]; OLFM4 (IntAct/BioGRID) [PMID 26186194, 28514442]; PI15 (BioGRID) [PMID 33961781]; PLAUR (IntAct/BioGRID) [PMID 26186194, 28514442, 33961781]; PRG2 (IntAct/BioGRID) [PMID 26186194, 28514442, 33961781]; PRG3 (IntAct/BioGRID) [PMID 28514442, 33961781]; PRSS37 (IntAct/BioGRID) [PMID 28514442, 33961781]; PRTN3 (BioGRID) [PMID 33961781]; PTCH1 (IntAct/BioGRID) [PMID 26186194, 28514442, 33961781]; PTPRK (IntAct/BioGRID) [PMID 26186194, 28514442, 33961781]; REL (IntAct/BioGRID) [PMID 25416956]; RLN1 (BioGRID) [PMID 33961781]; RTN4R (BioGRID) [PMID 33961781]; SDF2L1 (BioGRID) [PMID 33961781]; SFTPC (BioGRID) [PMID 33961781]; SIRPD (BioGRID) [PMID 33961781]; SLAMF1 (IntAct/BioGRID) [PMID 28514442]; SUSD4 (IntAct/BioGRID) [PMID 26186194, 28514442, 33961781]; TAFAZZIN (IntAct/BioGRID) [PMID 26186194, 28514442, 33961781]; TIMP3 (BioGRID) [PMID 33961781]; TMEM25 (IntAct/BioGRID) [PMID 26186194, 28514442, 33961781]; TRGV3 (BioGRID) [PMID 33961781]; UQCC1 (BioGRID) [PMID 33961781]; WNT7A (IntAct/BioGRID) [PMID 28514442, 33961781].